# AADN04005513.1

Organism: Gallus gallus
Source: miEAA, miRBase Chromosomes precursor

microRNAs (1):
- gga-let-7l-1
